Organism: Homo sapiens
Source: DisGeNET, all sources
Class: Sign or Symptom

Score 0.1 to 0.3 (68):
- STAT3 (signal transducer and activator of transcription 3)
- TNFSF11 (TNF superfamily member 11)
- TNFRSF11A (TNF receptor superfamily member 11a)
- AGXT (alanine--glyoxylate aminotransferase)
- ATP7B (ATPase copper transporting beta)
- CCND1 (cyclin D1)
- CA2 (carbonic anhydrase 2)
- SCARB2 (scavenger receptor class B member 2)
- AP2S1 (adaptor related protein complex 2 subunit sigma 1)
- CLCN5 (Cl-/H+ antiporter 5)
- CLCN7 (Cl-/H+ antiporter 7)
- CSF3 (colony stimulating factor 3)
- CTSK (cathepsin K)
- CYP19A1 (cytochrome P450 family 19 subfamily A member 1)
- CYP27B1 (cytochrome P450 family 27 subfamily B member 1)
- DMP1 (dentin matrix acidic phosphoprotein 1)
- EXT1 (exostosin glycosyltransferase 1)
- EXT2 (exostosin glycosyltransferase 2)
- FOXE1 (forkhead box E1)
- GBA1 (glucosylceramidase beta 1)
- GNAS (GNAS complex locus)
- HABP2 (hyaluronan binding protein 2)
- HPGD (15-hydroxyprostaglandin dehydrogenase)
- IDH1 (isocitrate dehydrogenase (NADP(+)) 1)
- IDH2 (isocitrate dehydrogenase (NADP(+)) 2)
- NOTCH2 (notch receptor 2)
- NPM1 (nucleophosmin 1)
- NUMA1 (nuclear mitotic apparatus protein 1)
- ENPP1 (ectonucleotide pyrophosphatase/phosphodiesterase 1)
- PHEX (phosphate regulating endopeptidase X-linked)
- SERPINF2 (serpin family F member 2)
- PML (PML nuclear body scaffold)
- PRKAR1A (protein kinase cAMP-dependent type I regulatory subunit alpha)
- PSMB8 (proteasome 20S subunit beta 8)
- PTH1R (parathyroid hormone 1 receptor)
- PTPN11 (protein tyrosine phosphatase non-receptor type 11)
- RARA (retinoic acid receptor alpha)
- SLCO2A1 (solute carrier organic anion transporter family member 2A1)
- STAT5B (signal transducer and activator of transcription 5B)
- TEK (TEK receptor tyrosine kinase)
- TGFB1 (transforming growth factor beta 1)
- TRPS1 (transcriptional repressor GATA binding 1)
- TYROBP (transmembrane immune signaling adaptor TYROBP)
- VCP (valosin containing protein)
- VDR (vitamin D receptor)
- WNT1 (Wnt family member 1)
- ZBTB16 (zinc finger and BTB domain containing 16)
- FGF23 (fibroblast growth factor 23)
- SQSTM1 (sequestosome 1)
- MINPP1 (multiple inositol-polyphosphate phosphatase 1)
- LPIN2 (lipin 2)
- TCIRG1 (T cell immune regulator 1, ATPase H+ transporting V0 subunit a3)
- DKK1 (dickkopf Wnt signaling pathway inhibitor 1)
- KIF1B (kinesin family member 1B)
- LEMD3 (LEM domain containing 3)
- SNX10 (sorting nexin 10)
- TREM2 (triggering receptor expressed on myeloid cells 2)
- TET2 (tet methylcytosine dioxygenase 2)
- BCOR (BCL6 corepressor)
- ZNF687 (zinc finger protein 687)
- NABP1 (nucleic acid binding protein 1)
- CDC73 (cell division cycle 73)
- TBL1XR1 (TBL1X/Y related 1)
- FIP1L1 (factor interacting with PAPOLA and CPSF1)
- WNT3A (Wnt family member 3A)
- CYP2R1 (cytochrome P450 family 2 subfamily R member 1)
- SLC34A3 (solute carrier family 34 member 3)
- IRF2BP2 (interferon regulatory factor 2 binding protein 2)

Score below 0.1, mostly text-mined (71):
NGF, BDNF, CCL2, KLK3, P2RX4, PTH, TRPV1, ARTN, AKT1, ALPP, ATHS, BMP2, CD6, CREB1, CCN2, CUX1, DLG3, S1PR1, EDN1, FGFR1, MTOR, GDNF, CBLIF, GLS, HCLS1,
IGFBP3, IL1A, IL1B, IL2RB, CXCL8, IRS1, JAK2, MEF2C, NPY, NRTN, OPRL1, P2RX3, P2RX7, PLAU, PNOC, LGMN, CXCL11, SLPI, SSTR4, TACR1, TCF3, TNF, TNFRSF1B, TTR, VSNL1,
CXCR4, CAVIN2, KHSRP, NOL3, SLC16A4, SLC16A3, HEPH, CCL27, PSIP1, ARL6IP1, SMUG1, ATRNL1, SLC17A5, SIGLEC7, PDLIM3, NAT10, PIEZO2, ASRGL1, SETD7, NLRP3, BDNF-AS

Disease: Bone pain
UMLS: C0151825
